# EREG+ Dendritic CL0000451

Organism: Homo sapiens
Source: Enrichr library Azimuth Cell Types 2021
Set type: marker genes of a cell type
Resource: https://azimuth.hubmapconsortium.org/

Genes (10):
AREG CSF2RA EREG GPR183 HLA-DPB1 HLA-DQA1 HLA-DRA MXD1 PLAUR RAB31
